acylglycerol catabolic process
Rattus norvegicus, Gene Ontology annotations

The chemical reactions and pathways resulting in the breakdown of acylglycerol, any mono-, di- or triester of glycerol with (one or more) fatty acids.

Identifier: GO:0046464
Synonyms: acylglycerol breakdown; acylglycerol catabolism; acylglycerol degradation
Parent terms: is a acylglycerol metabolic process; is a neutral lipid catabolic process; is a glycerolipid catabolic process
Child terms with annotated genes: triglyceride catabolic process (19); diacylglycerol catabolic process (7); monoacylglycerol catabolic process (7)
Aspect: biological process
Evidence codes: IBA biological aspect of ancestor; IEA electronic annotation; ISO sequence orthology; ISS sequence or structural similarity

Genes annotated directly (2):
- Abhd2 (abhydrolase domain containing 2, acylglycerol lipase): involved in, IBA; ISO
- Abhd6 (abhydrolase domain containing 6, acylglycerol lipase): involved in, ISS; IBA; IEA; ISO

Genes annotated directly: involved in, ISS; ISO (4):
- Abhd12 (abhydrolase domain containing 12, lysophospholipase)
- Ces1d (carboxylesterase 1D)
- Lypla2 (lysophospholipase 2)
- Mgll (monoglyceride lipase)

Further genes annotated to more specific terms (27):
- Lipc (lipase C, hepatic type)
- Faah (fatty acid amide hydrolase)
- Fabp4 (fatty acid binding protein 4)
- Dgkd (diacylglycerol kinase, delta)
- Plb1 (phospholipase B1)
- Apoa5 (apolipoprotein A5)
- Lipe (lipase E, hormone sensitive type)
- Abhd16b (abhydrolase domain containing 16B)
- Pnpla3 (patatin like domain 3, 1-acylglycerol-3-phosphate O-acyltransferase)
- Lipg (lipase G, endothelial type)
- Apob (apolipoprotein B)
- Dagla (diacylglycerol lipase, alpha)
- Aadac (arylacetamide deacetylase)
- Pnpla2 (patatin like domain 2, triacylglycerol lipase)
- Daglb (diacylglycerol lipase, beta)
- Apoc3 (apolipoprotein C3)
- Pnlip (pancreatic lipase)
- Ddhd2 (DDHD domain containing 2)
- Lpl (lipoprotein lipase)
- Gpihbp1 (glycosylphosphatidylinositol anchored high density lipoprotein binding protein 1)
- Cps1 (carbamoyl-phosphate synthase 1)
- Apoa2 (apolipoprotein A2)
- Pnliprp1 (pancreatic lipase-related protein 1)
- Abhd12b (abhydrolase domain containing 12B)
- Pnpla1 (patatin like domain 1, omega-hydroxyceramide transacylase)
- Pnliprp2 (pancreatic lipase related protein 2)
- Abhd16a (abhydrolase domain containing 16A, phospholipase)
